# mesendoderm development

Organism: Homo sapiens
Source: Gene Ontology annotations
Aspect: biological process
Evidence codes: IEA electronic annotation; IMP mutant phenotype; ISS sequence or structural similarity

The process whose specific outcome is the progression of the mesendoderm over time, from its formation to the mature structure. In animal embryos, mesendoderm development gives rise to both mesoderm and endoderm tissues.

Genes annotated directly (3):
- NODAL (nodal growth differentiation factor): involved in, IMP PMID:21741376; IEA
- SMIM43 (small integral membrane protein 43): involved in, ISS; IEA
- ZFP36L1 (ZFP36 like 1 zinc finger CCCH-type): involved in, ISS; IEA

Further genes annotated to more specific terms (1):
APELA

Identifier: GO:0048382
Parent terms: is a anatomical structure development; part of endoderm development; part of mesoderm development
Child terms with annotated genes: mesendoderm migration (1)
